regulation of histone H4-K16 acetylation
Homo sapiens, miEAA, miRPathDB GO Biological process mature

microRNAs (3):
hsa-miR-9-5p, hsa-miR-34a-5p, hsa-miR-181a-5p
